# C6orf223

Organism: Homo sapiens
Source: miEAA, miRTarBase mature

microRNAs (50):
- hsa-miR-1233-3p
- hsa-miR-1236-3p
- hsa-miR-129-5p
- hsa-miR-192-3p
- hsa-miR-203a-3p
- hsa-miR-204-5p
- hsa-miR-211-5p
- hsa-miR-2277-3p
- hsa-miR-298
- hsa-miR-3120-5p
- hsa-miR-3202
- hsa-miR-335-5p
- hsa-miR-3648
- hsa-miR-3909
- hsa-miR-3960
- hsa-miR-4258
- hsa-miR-4279
- hsa-miR-4289
- hsa-miR-4436b-3p
- hsa-miR-4480
- hsa-miR-4502
- hsa-miR-4632-5p
- hsa-miR-4755-5p
- hsa-miR-4776-3p
- hsa-miR-5006-3p
- hsa-miR-5088-3p
- hsa-miR-555
- hsa-miR-598-5p
- hsa-miR-6072
- hsa-miR-623
- hsa-miR-642a-5p
- hsa-miR-6716-5p
- hsa-miR-6734-3p
- hsa-miR-6735-5p
- hsa-miR-6744-5p
- hsa-miR-6749-3p
- hsa-miR-6769a-5p
- hsa-miR-6769b-5p
- hsa-miR-6786-5p
- hsa-miR-6800-3p
- hsa-miR-6852-3p
- hsa-miR-6869-3p
- hsa-miR-6879-5p
- hsa-miR-6888-3p
- hsa-miR-6891-3p
- hsa-miR-7108-3p
- hsa-miR-7843-5p
- hsa-miR-8072
- hsa-miR-875-5p
- hsa-miR-877-3p
